Organism: Drosophila melanogaster
Source: FlyEnrichr library GO Biological Process GeneRIF Predicted zscore
Set type: genes predicted for the term from their co-expression with genes already linked to it

Genes (95):
- Rbfox1 (RNA-binding Fox protein 1)
- TkR86C (Tachykinin-like receptor at 86C)
- comm (commissureless)
- tow (target of wingless)
- nSyb (neuronal Synaptobrevin)
- Nlg2 (Neuroligin 2)
- Gfrl (Glial cell line-derived neurotrophic family receptor-like)
- Tace (tace)
- Sdc (Syndecan)
- alphaSnap (alpha Soluble NSF attachment protein)
- cpo (couch potato)
- noc (no ocelli)
- Aplip1 (APPL-interacting protein 1)
- Sxl (Sex lethal)
- ths (thisbe)
- Nep3 (Neprilysin 3)
- unc-104 (uncoordinated-104)
- RabX4 (RabX4)
- Galphao (G protein alpha subunit o)
- SoxN (SoxNeuro)
- Lar (Leukocyte-antigen-related-like)
- AGO1 (Argonaute-1)
- toy (twin of eyeless)
- ctp (cut up)
- rg (rugose)
- Rab3 (Rab3)
- Pur-alpha (Purine-rich binding protein-alpha)
- fwe (flower)
- FMRFaR (FMRFamide Receptor)
- robo3 (roundabout 3)
- mGluR (metabotropic Glutamate Receptor)
- Cow (Carrier of Wingless)
- CaMKII (Calcium/calmodulin-dependent protein kinase II)
- skl (sickle)
- Dlip3 (Dorsal interacting protein 3)
- Syt1 (Synaptotagmin 1)
- Shal (Shaker cognate l)
- RhoGAPp190 (Rho GTPase activating protein p190)
- mei-P26 (meiotic P26)
- shakB (shaking B)
- Rtnl1 (Reticulon-like1)
- AstC-R2 (Allatostatin C receptor 2)
- aPKC (atypical protein kinase C)
- Nrg (Neuroglian)
- Tob (Transducer of ERBB2)
- 5-HT1A (5-hydroxytryptamine (serotonin) receptor 1A)
- chn (charlatan)
- Actbeta (Activin-beta)
- Pka-C1 (Protein kinase, cAMP-dependent, catalytic subunit 1)
- Plc21C (Phospholipase C at 21C)
- pHCl-1 (pH-sensitive chloride channel 1)
- drl (derailed)
- Hs3st-A (Heparan sulfate 3-O sulfotransferase-A)
- Appl (beta amyloid protein precursor-like)
- Sema1a (Semaphorin 1a)
- cmpy (crimpy)
- futsch (futsch)
- fred (friend of echinoid)
- lov (jim lovell)
- Octalpha2R (alpha2-adrenergic-like octopamine receptor)
- miple1 (midkine and pleiotrophin 1)
- jeb (jelly belly)
- Eip75B (Ecdysone-induced protein 75B)
- Toll-6 (Toll-6)
- Neto (Neuropilin and tolloid-like)
- Zyx (Zyxin)
- Oamb (Octopamine receptor in mushroom bodies)
- 2mit (2mit)
- kn (knot)
- tau (tau)
- Ten-a (Tenascin accessory)
- Hs3st-B (Heparan sulfate 3-O sulfotransferase-B)
- Alk (Anaplastic lymphoma kinase)
- dlg1 (discs large 1)
- sns (sticks and stones)
- Met (Methoprene-tolerant)
- Syt4 (Synaptotagmin 4)
- 5-HT2B (5-hydroxytryptamine (serotonin) receptor 2B)
- eIF4EHP (eukaryotic translation initiation factor 4E homologous protein)
- nmo (nemo)
- nwk (nervous wreck)
- elav (embryonic lethal abnormal vision)
- Nrx-1 (Neurexin 1)
- Mef2 (Myocyte enhancer factor 2)
- Snap25 (Synaptosomal-associated protein 25kDa)
- Schip1 (Schwannomin interacting protein 1)
- Sema2b (Semaphorin 2b)
- CASK (CASK)
- Hr3 (Hormone receptor 3)
- shi (shibire)
- Ace (Acetylcholine esterase)
- TBPH (TAR DNA-binding protein-43 homolog)
- side (sidestep)
- Nlg3 (Neuroligin 3)
- Eph (Eph receptor tyrosine kinase)

Gene set: skeletal muscle tissue development (GO:0007519)
